GO0070937 crd mediated mrna stability complex
Mus musculus, miEAA, miRWalk GO mature

microRNAs (6):
- mmu-miR-136-5p
- mmu-miR-297a-5p
- mmu-let-7b-5p
- mmu-miR-181a-5p
- mmu-miR-324-3p
- mmu-miR-216a-5p
